# Clock (clock circadian regulator) (part 3 of 3)

Organism: Mus musculus
Source: TFLink, small- and large-scale evidence

Targets, continued:
Srxn1 Nckipsd Smc5 Cycs Trp53bp2 Senp8 Ranbp6 Mrpl34 Nars1 Eapp Prkag3 Zzef1 Ythdf1 Smad9 Pygm Mcrs1 Phf6 Ncor2 Zfyve19 Cyb5d1 Cstf1 Dnase1 Proser2 Gtf2b Actr2
Ctsz Map10 Tex14 Chmp7 Nop9 Rangrf Thsd1 Rabggta Rtp3 Tbc1d20 Xrcc5 Lig4 Sned1 Tlk1 Cped1 Ndufaf5 Wdr90 Dld Rdh16 Zfp516 Bmyc Bltp1 Agtrap Ccdc38 Malsu1
Pdilt Hcfc1 Aspdh Slc35e3 Cdk11b Nup214 Esyt1 Abcb1a Ppp2r3d Cnmd Tdg Fam161b Kpna6 Pde6d Cops8 Smc1a Castor1 Gata3un Arhgef40 Lbr Tmod3 Lrmda Rbks Srp19 2200002D01Rik
Kansl1 Ccnl2 Mcm10 Rela Aar2 Tmem11 Spsb2 Txn2 Cenpp Tuft1 Ccdc91 Fnip2 Chmp6 1700064H15Rik U2af1l4 Fbxo6 Trip10 Ces1b Nsf Nme2 Erln Capn8 Acad8 Zfp866 Fbxo9
Rexo1 Prpf31 Chchd7 Bbc3 Serp1 Uhmk1 Cstf3 Mycl Gad2 Tirap Orai3 Pcdh1 Dapk1 Spata33 Zfp1 Smyd1 Lrpprc Vcpip1 Cpeb3 Gm10382 Spindoc Rab17 Rhbdf2 Eva1a Nsmaf
Stab2 Kiz Hsd17b4 Serbp1 Ttl Anapc7 Snrnp48 Dcun1d4 Cyb561d2 Ddias Hnrnpa3 Zfp329 Mrtfa Nprl3 Poglut2 Marchf7 Pik3r2 Heatr1 Tor1a Dennd2d Rab10 Ccrl2 Cops5 Zmat3 Foxn2
Fbxo27 Madd Hexd Uso1 Hint1 Zbtb40 Rcc2 Snhg11 Chid1 Apba1 Poc1b Neu2 Rab2a Kdm2b Zfp597 Ctnna3 Ifi35 Rabl2 Hacd3 Taf6 Dhx58 Rint1 Hnrnpf Irf9 Dync2h1
Fam222b Ubxn4 Rpl35a Ahsa1 Sfxn1 Ttc39d Lrp1 Zfp593 Mea1 Maskbp3 Mrps15 Gmfb Itpr1 Aco2 Tln1 Arf4 Fbxo42 Sirpa Pus7 Cyb5rl Fzd4 Slc66a1 Phip Slc37a4 Prnp
Scai Ptgfr Pet117 Zfp729a Asap1 Rsph4a Pfn1 Stambpl1 Mtx3 Pkn1 Gramd1c Azi2 Maged1 Snupn F3 Csf1 Pdcd11 Prepl Tmem209 Eml4 Bms1 Cd59a D630036H23Rik Gm49342 Mtmr6
Marchf3 Gm5627 Gnmt Srgap2 Pus10 Lztr1 Lefty1 Arhgap23 Ola1 Wsb1 Insig2 Rnf123 Gemin7 Psmc3ip Dlat Zfand2b Hdac10 Rcor2 Plxna2 Tbl1xr1 Or1i2 Slc29a3 Jcad Tex30 Atp11c
Pigg Zdhhc23 Cdc14b Dap Pink1 Ahnak Aldh3b3 Cmtm3 Nrg4 Gale Mnat1 Gtpbp2 Psat1 Kif9 Gstt1 Ribc2 Wdr45 Gm49486 Dctpp1 Pgap1 Nono Caprin2 Ciz1 Crcp Zfp277
Setx Pdxk Nufip2 Sorbs3 Garin5a Psrc1 Tomm70a Tank Fzd1 Zfp819 Tyrobp Katnbl1 Zfp820 Irx6 Micos10 Cdv3 Zfp28 Zfp383 Ice2 Rbbp7 Pusl1 Slc1a3 Haspin Csde1 Mri1
Arid2 Gigyf2 Sgf29 Tbc1d1 Arhgef15 Ndc80 Pde4c Tdrp Ggps1 Aktip Qsox1 Urah Acap3 Mturn Il4i1 Slc38a12 Ube2q2 Mrpl46 AA474408 Napg Sdk1 Dguok Flii Tyw5 Bnip3l
Sh3d19 E2f3 Sfpq Ankrd55 Dqx1 Ap5s1 Stau2 Pigo Nme6 Ggact Hepacam2 Scube1 Daam1 Mpdz Fam222a Ipp Smndc1 Mrpl39 Wdr77 Gtf3c4 Lsr Itfg1 Pnrc2 Gchfr Zfp696
B3gnt2 Pcgf2 Il4ra Ttbk2 Sdad1 Tax1bp1 Shroom1 Rbm47 H2-M3 Morf4l1 Polr2m Dhrs9 Atat1 Gbp6 Sptssb Cenpl Eprs1 Tmem219 Foxred2 Hnrnph3 LTO1 Arid4a Ehd4 Serpine2 Fgf21
Bud23 Proz Chst3 Mthfd2l Gm20518 Opn3 Armc7 Pwp2 Ppm1g Ces3b Cnih4 Hnf4a Rad23a Tamm41 Slc30a1 Hnrnpa2b1 Mysm1 Kiss1 Clns1a Clta Myo9b Gart Sema4a Mat2b Nr4a2
Npas2 Ccnf Ndufb11 St3gal6 Hook2 Map3k4 Myl6 Tigar Spata2 Bmal2 Hemk2 Snx24 Asf1b Copz1 Zfp729b Arf1 Ss18l2 Naa38 Lrr1 Pla2g7 Btc Bcap29 Bahcc1 Chaf1a Tomm40
Arhgap32 Sema6c Rps8 Serpine1 Fnbp4 C1galt1 Anp32e Ppp1r11 Fabp2 Frs2 Eif5a2 Olfml2a Slc36a1 Stau1 Rps4x Insig1 Amd1 Dtl Rnf111 Camsap1 Mettl25 Fen1 Pcsk6 Tbc1d13 Pelo
Or8k30 Amdhd1 Dgkd Naxe Pcyt1a Iah1 Emc7 Fastkd1 Amhr2 Naf1 Gga2 Atad1 Zswim7 Sbno1 Hsp90aa1 Tmem229b Zbtb12 Recql Zfp319 Fcgrt Dab2ip Tmem191 Vps51 Yipf1 Hapln4
Dnaaf10 Ccnk Cog7 Homez Rexo4 Fmn1 Plk3 Slc38a3 Il6st Txndc16 Ube2ql1 Gm10447 Nars2 Rab1b Arid4b Gpr146 Kiaa0100 1600014C23Rik Card10 Nedd1 Phf21a Rprd2 Plekha2 Ciapin1 Babam2
Smc4 Ypel3 Smim33 Syce2 Smpd5 Eps15l1 Mettl28 Kansl3 Idh2 Dnajc13 Arl4a Gm10032 Cisd1 Cyp2d9 Ttc32 Zhx1 Arhgap24 Cirsr Neil2 Nxpe3 Gfer Zfp112 Edc3 Zfp36l2 Plec
Zc3h13 Atp6v1f Ap3b1 Wrn Prcd Eng Or2aj6 Ostf1 Tmem87a Fzd5 Puf60 Crem Apoc2 Acp1 Vamp3 Tomm7 Nppc Ccny Ctdsp2 Lix1l Cyp2a22 Kat14 Pou2f1 Ulk4 Zbtb7c
Rdh7 Clip1 Zbtb2 Gas2l1 Cerkl Atg10 Tcn2 Mst1 Taldo1 Oser1 Osbpl3 Rnf220 Elavl1 Rnf44 Mmp28 Rbp4 Gpx4 Cct5 Ift56 Psmd6 Cherp Rala Eif4a3 H2ac7 Abcc4
Slc38a9 Fdft1 Bmi1 Dhodh Spdl1 Psen2 Rfxank Scpep1 Atp5mg Best2 Mepce Kdm5d Nfic Klb Dnaja3 Tbl3 Slc17a1 Tasor2 Coxfa4 Zfp932 Fbxo5 Rbm5 Mtln Crybg2 Nop56
Terf2 Klc3 Fanca Ldha Cldn3 Cept1 Nop14 Ptpa Mov10 Mtif2 Ttc39b Ero1a Tsen34 Mterf3 Atf6 Ube2l6 Slc9a8 Rasd2 Aars2 Safb Tmbim6 Gpatch4 Zfp592 Ly96 Usf2
Gbp7 Golga2 Faah Nrf1 Rnf146 Ran Tgm2 Usp3 Cep104 Marveld2 Mfhas1 Nol11 Nsmce2 Bsg Utp20 Rbfox2 Dkc1 Ldhd Zfp532 Xkr6 Cul5 Brd10 Atf7 Zfp27 Zfp697
Hsp90ab1 Nol9 Plekhg3 Med20 Osgin1 Orc3 Agps Shcbp1l Imp4 Apc Specc1l Pccb Ncf2 Meaf6 Rsrc2 Cnot8 Sgms1 Aplf Myc Ric8b Atp9a Rab5a Slc25a32 4930522L14Rik Atosb
Serpina1a Scamp1 Abhd17b Il22ra1 Casp8ap2 Tmem143 Ezr Dnajc14 Uba1 Tent4a Zcchc8 Smarcad1 Rpl4 Slc41a1 Slc39a7 Spring1 Cwf19l2 Clu Phf2 F2 Vwa3b Fmnl1 Hdac11 Gstp3 Entpd1
Nudt1 Nudt16 Dcun1d2 Susd1 Slc6a12 4930408O17Rik Traf4 Cyld Hsbp1 Cnot4 Epb41l1 Nasp Mthfd1l Clp1 Ppfibp2 Usp4 Sytl1 Cyb5r3 Rad52 Miga2 Epha2 Atp6v0d1 Tm9sf1 Tubb6 Cdh23
Calhm6 Lmbr1l Hnf1b Tmem259 Egfr As3mt Prodh Ncdn Lsm1 Krt23 Apbb1 Ciao2a Mfap3l Trabd2b Ccdc116 Atox1 Hectd2 Eif2ak3 Ube2j1 Zmiz1 Irf6 Klhl36 Ankrd9 Ccdc92 Gpd1
Jak1 Cyp51 Polr3c Adgrv1 Mrpl3 Dpp9 Ogt Rmdn3 Cybc1 Mtch2 Dync1h1 Akap17b Med14 Tmem63b Slc45a3 B9d2 Tdrd3 E2f1 Smim22 Nipal3 Plagl2 Sec23ip Olfml1 Pdpk1 Tagln2
Stard3nl Klc2 Smdt1 Rdh10 Ribc1 Slc25a12 Ascc3 Rbm34 Inhba Ccdc90b Sdc4 Rbms1 A1bg Myg1 Arpc3 Slc25a4 Zmynd10 Arhgap4 Msl2 Ptrh2 Zc3hc1 Gyg1 Cog4 Dcaf17 Ppm1l
Zmynd8 Tpd52 Dnajc19 Ifitm3 Mettl25b Pex11b Nktr Atp6v1c1 Lingo1 Mvb12a Creld1 Tmem42 Rnf130 Bahd1 I0C0044D17Rik Stip1 Trem2 Trp53bp1 Rcbtb2 3110070M22Rik Optn Chrnb2 D930048N14Rik Cdc40 Lrrc73
Polb St3gal4 Bivm Ap4e1 Arhgap21 Dpf2 Zfp738 Wiz Rps27l Crybb3 Brd4 Brwd1 Sox8 Zfp575 Arsk Slc31a2 Mknk2 Cwc15 Eda2r Morn5 Fmo5 5730522E02Rik Taf10 Rnf214 Chadl
Dmac2 Fgl1 Cep350 Ints14 Paqr7 Cct2 Zfp523 Katnip Ankrd24 Spag11 Akr1b1 Slc12a2 Nedd4l Marchf5 Stat5a Mindy4 Rnf31 Hoxa7 Spp2 Col18a1 Tbc1d25 Idh1 Zfp874b Mrps7 Rnf5
Lsm11 Gnpda1 Spag4 Ptch1 Atg5 Ing1 Clstn3 Ctcf Prlr Fyco1 Ip6k1 Tmem64 Pofut1 Prorp Eef2kmt Rraga Lpar2 Polr3a Ddx46 Ahcyl2 Kctd15 Bclaf1 Gm14305 Emc1 Mrpl40
Rnf152 Parp12 Mmachc Septin11 Mis18bp1 Exosc3 Tcerg1 Hal Rhob Rab3gap2 Snx33 Akap11 Derpc Tspyl1 Cd164 Rfc1 Hsd3b3 Zdhhc9 Tmem229a Nfix Rab11fip4 Cenpo Gas2 Htra3 Gpt
Urod Zfp267 Cox5a C1galt1c1 Hyal3 Ctif Fcgr2b Ctsc Mien1 Slc22a15 Kmo Mansc4 Mat1a Thap1 Snx13 H2ac20 Nid2 Keap1 Taf4b Kbtbd4 Minpp1 Acsm5 Zcchc7 Cdkl4 Nr3c2
Mrtfb Gm20661 Psmd9 Xpot Srr Ly75 Rad54b Map3k20 Ppp1r36dn Trappc2 Syvn1 Tmem120a Rwdd2a Arpin Exoc7 Tmco1 Slco1a7 Wdr11 Apon Als2cl Ube2e2 Uchl3 Cdcp1 Ddx25 Rhou
Timm17b Cdk13 Gabarap Mcts2 Bid Klhl18 Foxp2 Inpp4a Trip6 Gprc5c Rps12 Gskip Ppp3cc Cuedc1 Ppid Gm10699 Ctsh Slc6a21 Klf4 Atp7a Pnkd Entpd8 Top3b Myo18a Tmem43
Snx2 Rplp0 Ampd3 Sipa1l1 Drc4 Tti1 Mapkbp1 Ubap1 Tcaim Hoga1 Dpysl2 Tcp1 Xrcc4 Cdca5 Rpl36 Foxo1 Sacm1l Bco2 Nipsnap2 Mtx1 Fbxl17 Ogfr Klhdc3 Cbx4 Ttll11
Tstd1 Tbc1d5 Ufsp2 Gemin4 Ifit3b Gpkow Psen1 Upf3a Pah Sri Commd5 Prss33 Pank2 Nags Cbln3 Ino80 Gns Dpcd Gm10277 Apex2 Mrpl47 H3c2 Pptc7 Xpo5 Slc25a26
Ndrg1 Acss2 Batf2 Tmem186 Fitm1 Med12 Rae1 Slc9b2 9130213A22Rik Ikzf5 Adprs Tmed2 Tfap4 Itpk1 Ikbke Ugt1a5 Eif4h 4930523C07Rik Rnf6 Nabp1 Vps54 Cep120 Mkx Trex1 Zbtb10
Map4k5 Rab9 Nelfa Polr3gl Paxbp1 Fabp12 Gm14410 Sepsecs Ibtk Ets1 Trib1 Pex13 Tesmin Ercc1 Eogt Zfp426 Mms22l Tatdn3 Dock1 Ypel5 Tmem198 Bok Trmt2a Tuba8 Drc3
Slc68a2 Tnfaip3 Kifc2 Nup210 Pygl Suco Rab11fip3 Gys2 Cadm4 N4bp2 Mllt10 Crtc2 Kmt2e Nudt3 Gabpb2 Haus4 Ttyh1 Rnf7l Fgd4 Thap3 Slc37a3 Gypc Nudt8 Ift54 2410002F23Rik
Sil1 Ugt1a6b Lancl1 Cdpf1 Bet1 Prrg2 Camk2b Tut7 Lims1 Itih4 Fancb Slc19a2 Hmox1 Dzank1 Aldoc Zfp975 Angptl8 Hirip3 Trmt10c Rbmx Trpv2 Crot Hikeshi Fam120a Nrn1
Sgtb Psmb3 E4f1 Pcsk4 Bdh2 Nthl1 Sh3pxd2b Ddx17 Rbbp5 Olfm2 Sub1 Zfp710 Acbd3 Zfp981 Hmgcl Catsperd Mrps28 Med11 Emg1 Pttg1ip Btbd9 Arl4c Map4k4 Kmt5c Fbxw21
Cyb561d1 Slx1b Zfp354c Ccnt1 Spcs2 Drosha Crk Mzf1 Ccdc146 Tom1 P2rx4 Robo4 Golt1b Vwa2 Bace1 Khdrbs1 Prkcz Lonp2 Cd40 Hdac5 Fam8a1 Igfbp1 Msto1 Nploc4 Mgst3
Sucla2 Lrrc14 Bin1 Hsd17b7 Paxip1 Apip Pdpr Commd1b Cfl2 Pcbd1 Khdrbs3 Tmem86a Med13l Bcr Tyms Tomm34 Ca2 Hipk2 Nfkb2 Ctsl Osbp2 Fam234b Mbtps1 Tmem151a Txnip
Prpf4 Mtmr10 Os9 Nedd8 Smim7 Aff1 Mau2 Dgkq Akr1c14 Ece2 Fosb Bcs1l Cdk20 Tsc1 Sh3pxd2a Mrpl32 Prkci Ndufs7 Ptpn2 Gtpbp4 Tubgcp4 Ruvbl2 Pbrm1 Mrpl12 Helz
Mtfr2 P4ha1 Fam98b Mgat4c Tiprl Clic4 Tox4 Xpo7 Pard6b Polm Afm 4930535I16Rik Ubfd1 Egln2 Son Slc35a2 Tmem89 Prdm10 Fbxw2 Tmcc1 Pir Fer1l4 Prkn Tex2 Mpc1
Ldlr Rassf4 Nherf1 Nfyb Ccnd3 Erp29 Polr2a Il3ra Adgrf1 Erg28 Rnf186 Rab27a Lig3 Brd7 Igsf8 Ajuba Vps18 Cc2d1b Mcm3ap Myh9 Vnn1 Dpf1 Syne3 Scaf1 Rad1
Mdh1b Foxo3 Prss36 Mipep Cnppd1 Ak4 Igfbp2 Slc18b1 Brip1 Wrap53 Igsf5 Zfhx2 Mmp19 Dcps Cabcoco1 Gtf2a2 Rbm14 Wwc2 Rec114 Prpf40a Cox18 Relb Slc49a3 Tomm22 Manea
Cd59b Tyw3 Nf1 Rictor Rabgap1 Stt3b Stx1a Cbll1 Chek2 Actn4 Erbin Cd47 H3c1 Hspa14 Jag1 Lman2l Ugdh Lsm5 Ncbp2as2 Tube1 Rpl13a P4hb Flt3l Tbc1d22a Larp7
Slc36a4 Nln Pithd1 Nudt19 Bcl2 Dennd1b Dram1 Trappc13 Ski Sntg2 Pus7l Lef1 Atp5po S100a16 Hdac1 Gtf3c6 Surf1 Fbf1 Gm10604 Tollip Acat1 Plscr2 Lamb3 G6pc3 Tspan12
Ascc1 Wrap73 Lrguk Nxt2 Snap29 Cwc25 Snrpb2 Gtf2ird2 Amdhd2 Pih1d2 Slc25a29 Zfp950 Fbxo22 Zfp444 Amt H1f4 Palmd Fbxo8 Slc4a4 Ndel1 Slc72a1 Rarg Ubp1 Ripor1 Abcf2
Sf1 Rnf20 Rps2 Tex10 Echdc1 Dut Ppm1m Cald1 Qrsl1 Pdzd7 Nubp2 Ube2z Bscl2 Smurf1 Ube2c Tlr11 Derl3 C9 Ift70a1 Rreb1 Gpr176 Atp6v1b2 Dhx40 H2ac18 Hnrnpa0
Nob1 Mlst8 Sae1 Asb1 Npr1 Cerk Get4 Tmco4 Spcs1 Dcp2 Wnk1 Sf3b2 Gm28044 Dusp10 Gid8 Borcs6 Rai1 Clpx Triqk Mrpl9 Inhbc Ireb2 Slc26a11 Dpysl5 Fbxo36
Mcm7 Cln3 Lsm3 Dlg2 Mapkapk5 Pagr1a Foxm1 Sh3yl1 Rapgefl1 Tbcel Prpf39 Xxylt1 Mppe1 Fkbp9 Tex9 Fem1c Dolk 2610318N02Rik Sh2d4a Usp40 Ccdc148 Wrnip1 Ddx24 Ptms Atraid
Fzr1 Ubap2 Luc7l3 Rps24 Dffb Cyth2 Rpn1 Apoa2 Neil1 Scarb2 Cdnf Zhx2 Ist1 Wwp2 Slc22a21 Srrt Rbm12b1 Llph Rab7b Crocc Ndufaf7 Sgpl1 Msi2 Cited2 Vamp1
Vopp1 Dnajc4 Tmem50a Flvcr2 Lekr1 Dnajb9 Igf2 Smg9 Fastkd2 Azin1 Gtf3c2 Tmem38a Alg6 Pecr Trpm8 Slc24a5 Rpl41 Surf2 Ftl1 Sec11a Krtap13-21 Adss1 Fam216a Nr6a1 Gtf2e2
G6pc1 Spryd7 Fos Xpc Man1a Hif1an Zbtb48 Banp Gm6658 Creld2 Ca8 Lnx2 Hmga1 Tfap2c Mff Etv4 Tcf7 Ankfy1 Gsta1 Fem1b Cdk4 Dars2 Frat1 Jkamp Zfand4
Coro6 Ccdc126 Agfg2 Pikfyve Slc22a23 Hemk1 Cyp1a2 Lamtor1 Gabpb1 Ccdc186 Nek3 Hint3 Prune1 Fn3k Slc35e1 Etv6 Zbed3 Ftcd Gck Slc33a1 Fut8 Ticrr Mllt3 Tuba4a Polr1g
Vamp2 Mbd3 Gstm4 Zfp141 Zfp707 Usf3 Syngr4 Ripk2 Cmip Baiap2 Nucb1 Cog5 Omp Phlpp2 Ifitm7 Zc3h11a Fubp3 Tmem41a Prtn3 Kcnip3 Naa30 Nfkb1 Ccpg1 Med30 Csnk1g3
Agap3 Clvs1 Cdt1 Lrrc8d Gmpr2 Dmap1 B4galt5 Ehmt1 Klhl20 Arhgap18 Pip4p1 Mpdu1 Mplkip Pabir1 Ndufs8 Mapk8 Zdhhc3 Ep300 Hadh Zdhhc4 Inpp5d Arhgef11 Cd44 Trmo Rdh16f1
Tdrd7 Lhx1 Net1 Brpf1 Ucp2 Mast4 Fbxl3 Tnpo2 Rpl14 1700102P08Rik Fdx2 Keg1 Plek2 Rab3d Mybbp1a Or11i1 Ptp4a3 Mnt Prep Strada Cdc42bpa Atp8a1 Lbp Asxl3 Tspyl4
Pnpla2 Lap3 Mmp14 Tlr4 Fads1 Lins1 Slc16a3 Cndp2 Rlf Supt6 Tor2a Dnajc3 Pip5k1c A930033H14Rik Usp15 Mup3 Tpra1 Pdk2 Fbxo30 Efl1 Vmn1r4 Stk32c Tada2a Zfp959 Ube3c
Lrrc18 Gm5447 Mpp1 Rack1 Ahdc1 Tmem154 Txlna Mycbp Tshz2 Zfp385b Map4k2 Yeats2 Asgr2 Cbarp Det1 Nek8 Parva Sema4g Rnft1 Pagr1b Rffl Galnt2 Wdr13 Il15ra Slc35e4
Gm10644 Hap1 Atp5f1a Ppm1d Samd8 Gulp1 Sdf4 Ezh1 Ncam2 Krt18 Slbp D630039A03Rik Dmgdh Pgp Atf3 Slc15a5 Pmp22 Abitram Hinfp Hnrnpa1 Stat3 Nherf2 Taf4 Lipg Ccdc43
Tent4b Rmnd1 Pdxp Sdccag8 Paqr9 Gm20715 Atp5f1e Snx9 Cxcl12 Srl Pdgfc Il11ra1 Thoc3 Exoc5 Selenoh St3gal2 Phyh B9d1 Arhgef12 Ints6 Acbd4 Sez6l2 Tmem169 Lin37 Tha1
Ap1ar Slc25a5 Hjv Glud1 Tfe3 Pvr Cdk7 Casp1 Slc35d2 Tmem128 Ythdf2 Pigs Slc11a2 Mex3d Unc5d Acaa2 Cdc5l Sppl2b L3hypdh Adrm1 Mtmr7 Ttc28 Zfp322a Jund Prdx1
Rnf122 Acot4 Pik3cb Adamts5 Rnf126 Steap3 Ppcdc Fut10 Zc3h12d C2 Fes Mix23 Cryzl2 Wdr59 Mob3a Smpd2 Serpina1e Pde4dip Tfg Vps13d Tmem214 Clcn3 Ddit4 Azgp1 Prkcsh
Scgb1c1 Src Cfh Sgsm3 Tmem182 Lrig2 Myo9a Cpne1 Tmem170b Cep44 Vps37a Ddhd1 Pms2 Fads6 Cdyl2 Rfng Slc23a1 Adgrl2 Psmc2 Fgf9 Slc35b3 Pex3 Zfp667 Sys1 Mid1ip1
Tbc1d10b Hnmt Mdga2 Fam20c Myo19 Tmem39b Rps15a Pus3 Calm3 Gpatch11 Fam90a1b Engase Slc35c1 Igf2bp2 Ddb2 Pole4 Peak1 Synpo Uspl1 Cox5b Calu Pgbd1 4930455H04Rik Sdhaf4 Chtf8
Uba5 Rev3l Ppp4r1 Clec2d Dnajc27 Rnaseh2c Bag4 Mrpl18 Tsn Sugct Aup1 Hmmr Vmn2r69 Ctnnbl1 Ifngr1 Blcap Cpeb1 Arfgap3 Dcaf6 Tfip11 Gspt1 Syt12 Cimip3 Cdkl2 Spata13
Wdr47 Rpl31 Arsg Ncln Atf1 Zfp467 Gpt2 Esrrb Aldh5a1 Rps27a Cblb Idua Klf15 Dbr1 Zfp882 Atg7 Ppil3 Hspbap1 Tcf4 Etnppl Gm7324 Top1 Exosc9 Ccdc6 Uqcr10
Arhgap1 Arf3 Cip2a Nek7 Sacs Eif4b Nup43 Zfp296 Ccnt2 Snrk Sfxn2 Chmp5 Hacd1 Zfp758 Igbp1 Tmem238 Rps6ka5 Zfp768 Top3a Ubxn1 Ankmy2 Mbd5 Gphn Tepsin Ube2a
Iqcb1 Brpf3 Adcy3 Supt3 Ubr4 Sptssa Nudcd1 Zfp691 Ate1 Ift74 Cbfa2t2 F5 Pwwp2a Ocln 2310061I04Rik Tmem59 A530016L24Rik Nup35 Tbc1d9b Chst15 Fam50a Zfp354b Ppp2r3a Chst12 Atl1
Ndufa3 Cacng5 Hspb1 Fbxo24 Cpm Bloc1s2 Sgo1 Trim37 Fam219a Mocos Ccdc157 Urb2 Epg5 Zfp770 Ssh1 Tob2 Mmgt1 Impdh2 C2cd2 Usp25 Shq1 Zbed6 Mettl22 Gpcpd1 Mtss1
Trmt1l BC049762 Kiss1r Exd1 Cluh Cap1 Prss32 Slco3a1 Casz1 Cyb5r1 Trpm7 4930503L19Rik Dctn4 P4ha2 Zfp599 Cbx5 Pds5b Plce1 Actr1b P3h3 Med13 Mrpl35 Creg1 Stil Immt
Galnt4 Fam50b Zfp24 Slc9a3 Fcna Tmtc2 Ropn1l Kdm5b Wfikkn1 Map1lc3b Serpini1 Nrp2 Ctsb Nek4 Yjefn3 Zfp771 Eif3d Nmbr Rab3ip Serpina1b Apol7a Magoh Itgb1bp1 Sh2b2 Mcfd2
Rbm4b Zfp68 Kcnab2 A830005F24Rik Rap1gap Zfp51 Rer1 Pigv Fhit Fastkd3 Zfp64 Olig1 Uba7 Rnaseh2a Rps11 Pltp Cdk6 Wdr35 Rasgef1c Ranbp1 Dhrs3 Coq8a Commd4 Sf3a3 Celf2
Prmt5 Timm44 Fpgs Hsdl1 Dzip3 Noazfp Eif4ebp3 Zfp35 Ccdc74a Ldb1 Arl5a Rpl10 B930094E09Rik Rps6 Zfp251 Zc3h4 Pdrg1 Vnn3 Ppm1j Rad51ap1 Optc Snx17 Dtx4 Blmh Rhobtb1
Gcat Snd1 Mtarc1 Erlin1 Ndufs1 4933421I07Rik Ccne2 Irak2 Zdhhc21 Jade1 Nup93 Lcorl Trp53inp1 Elovl1 Dpf3 Ppp1r12a Wfdc12 Ca5a Gnpda2 Pmepa1 Wac Tsr1 Sp3 Sipa1l3 Ces1e
Cdk10 Rhobtb3 Tmem51 Tcf12 Mettl16 Hp1bp3 Diaph1 Zfp638 Nae1 Ldlrad3 Tmem62 Alkbh7 Tmem222 Zbtb16 Fbxo2 Eif2s3y Lgals9 Ralgds Cgnl1 Babam1 Npr2 Srcap Ttc39c Ythdc1 Bambi
Snrnp40 Zfp644 Wdfy3 Akirin1 Elf1 Zfp609 Tceanc Hyi Zmym2 Zmat5 Vmp1 Znhit3 Nop53 Ifi30 Bhmt Pde6h Jade2 Abcg8 Ccdc85a Pla2g6 Pdp1 Acvr1c Lrp6 Tnrc18 Fcmr
U2af2 Eeig1 Mrpl11 Mreg Mrps30 Esrra Spns2 Blm Ppih Spred3 Pak1ip1 Wwtr1 Rpia Dmxl1 Usp48 Psmb1 Rfc4 Kctd6 Itgb3bp Kdm4d Slc2a2 Tram1 Fancg Pprc1 Ermp1
Casp7 Grsf1 Foxa1 Zfp784 Ccdc122 Gata6 Nfat5 Dym Efr3b Hps3 Rnf114 Tcp11l2 Zfp90 Maob Dedd2 Cnbp Rnf121 Rbl1 Spc25 Rora Zfp62 Smad6 Psmb10 Ktn1 Vps37c
Lmbrd2 Nim1k Sec14l1 Zfp551 Rxrg Supv3l1 Appbp2 Abcb10 Pqbp1 Nfe2l2 Ern1 Ankrd6 Mrnip Smu1 Chrna7 Asrgl1 Chic2 Gm20422 Cpd Ushbp1 Tec Cmklr1 Krtcap2 Pla2g12b Ppdpf
Ctnnd1 Hspe1 Bhlha15 Icam2 Pex10 Naa16 Aatf Dot1l Kif19a Ncald Rrp15 Lats2 Rusf1 Ccdc40 Clpp Tnfaip6 Napepld Proser3 Cenpv Carmil3 Stxbp4 Itpr2 Cdc20 Pdcd6ip Rnf10
Pigw Nudcd3 Fkbp3 Bcas2 Fam187b Lcor Ttc16 Siva1 Mthfsl Slc39a14 Cdc45 Trmt11 Ddc Ppp1cb Tsnaxip1 Hopx 4921504E06Rik Osbpl1a Sbds Pacs1 Spop Galk2 Kremen1 Rnpc3 Herc3
Zfp709 Fcor Pi4k2a Rusc2 Gpr137 Pofut2 Pan2 Oxa1l Dhdh Klkb1 Fkbp14 Retreg3 Pbx3 Ergic1 Zfp148 Cdc123 Tbpl1 Tcof1 Rxra Paf1 Tmem53 Hic1 Cib1 Kbtbd12 Vrk1
Gtf2h3 Rps19 Pdcd2l Sardh Trpt1 Acacb Actn1 Odad1 Phf20 Bcar3 Tcf25 Cyp1b1 Irf2bpl Brd1 Zfp87 Ccdc9b Ccdc97 Egr2 Edem3 Clptm1l Ints4 Decr2 Slc5a3 Nup58 Glis3
Rad51c Phf12 Cul4b Tal1 Otud6b Il20rb Gltpd2 Elp6 Hcst Gm9961 Gnai2 Tyw1 Adpgk Slc35h1 Ugt2b35 Rnf170 Zfp354a Ttr Cnnm4 Actr6 Itgal Polh Gm21974 Myo1c Pdk1
Snx21 Elovl6 Cep290 Acox3 Ext2 Six5 Cfhr4 Ces2g Mrpl24 Rbm38 Ndufa1 Crkl Mrpl19 Fan1 Gm49948 Cbl Papola Selplg Eif3e Smarce1 Pold2 Fkbp15 Troap Slco2b1 Casp3
Cep85 Nt5e Cbfb AI182371 Gng5 Nr1d1 Pacsin3 Socs3 Ahsa2 Arl6ip4 Pomgnt2 Vegfa Erp44 Itga6 Gm11992 Serinc5 Lbh Myo6 Arhgef10 Rnf13 Vma12 Fxr1 Ccnc Serpinb9 Prr14l
Wee1 Zfp382 Gm10300 Calcoco1 Rps6ka1 Cd2bp2 Ampd2 Zfp541 Xrcc6 Dtd2 Trp53rkb Slc25a30 Fam185a Btf3 Gm43552 Cfi Dennd6b Slc8b1 F12 Cdc73 Inpp5b Nsl1 Itga2b Tmem267 Btf3l4
Rbm6 Vgll4 Mpp4 Spag9 Inafm1 Rab11a Sike1 Ssna1 Rita1 Ormdl1 Mtfp1 Icam1 Vps25 Vipr1 Snx25 Cep170b BC029722 Mydgf Proser1 Gpatch1 Lsg1 Sephs1 Rdh9 Hdac6 Mettl4
Surf6 Dock4 Adam9 Trappc8 Adck5 Stxbp2 Eef1d Cryz Cd99l2 Cyb5r4 Dtx3l Il6ra Sgk2 Noct Serpinf2 Ap3s1 Iqch Gm21992 Tmc1 Slc34a2 Laptm4b Noxo1 Kdm8 Arap3 Lars1
Nop58 Mettl2 Abcc2 Caprin1 Mrpl54 Cers5 Dlc1 Dna2 Cth Ube4b Nfam1 Rpl21 Zfp341 Stom Ppfibp1 Cmtr2 Fundc2 Slc25a39 B4galt7 Dnajb2 Atp6v0a2 Ift88 Gm10722 Tlcd4 Fam241a
Gamt Usp12 St7 Ca9 Gm11168 Wnt5a Gm26938 Lifr Tm7sf2 Gm43720 Nol8 Pitpnb Endog Wdr89 Nans Map3k8 Ppp2r1b Fam20a Tcea2 Blzf1 Hint2 Saa1 Lima1 Pnisr Fam168b
Vdac2 Hivep1 Ugt3a2 Kdm6a Tmem80 Lbhd1 Tars1 Ttc33 Fancl Ndufb2 Otud7b Slc7a4 Dmd Ino80c Trp53rka Srp68 Gm42878 Sgk1 Rhot2 Trim32 Rpl19 Yipf6 Mapk9 Macroh2a1 Septin7
Ak3 Tgfbrap1 Eml5 D3Ertd751e Zfp91 Rundc3a Sptb Prn Mapk1ip1 Ahcyl1 Rps15 Fosl2 Coq10b Wdr74 Zfyve26 Smtnl2 Tbkbp1 Hagh Helq Snrpg Bad Eeig2 Cops3 Mkrn1 Rfc5
Pigyl Fam47e Zfp395 Psip1 Prkar2a Wdr73 Slk Prkab2 Umad1 Heca Zc3h12a Mrto4 Mrps26 Sel1l3 Cdc50a Noc4l Zfp219 Tmem144 Arhgap28 Cfap100 Irf5 Rpp14 Tmpo Pafah1b2 Rragc
Atp5f1b Xpo1 Fpgt Fkbp8 Foxp1 Arhgef10l Slc2a5 Cxxc4 Gls2 Mdh1 Topbp1 Naa80 Sh3glb2 Wdr83 Adprm Afg3l2 Syk Tm6sf2 Rpl22 Slc25a47 Pemt Ndufaf4 Ctps1 Zfp410 Ttll12
Armc2 Hipk3 Dhps Fcrl5 Lysmd3 Hnf1a Atp1b1 Nedd4 Psmd12 Mfn1 Prim2 Ube2b Tcte3 Zfp687 Washc2 Smg6 Nudt14 Smarcal1 Coxfa4l3 Unkl Bicd2 Cebpg Pappa2 G2e3 Ngrn
Dynll2 Larp1b Dnajc24 Cipc Kpna1 Zc3h6 Trim15 Gatd1 Fam171a1 Cd46 Slc35f6 Mfsd11 Mief2 Wdr25 Phkg2 Aasdhppt Sars2 Spink10 Phf1 Mtus2 Phlda1 Med8 Mtmr1 Plaa Apex1
Gopc Bax Plxnb1 Foxk2 Gstt2 Dnttip1 BC024139 Dapp1 Glyctk Umod Zfp39 Dusp11 Zfp84 Exosc2 Acy1 1700056E22Rik Sack1g Hdac7 Sh3gl1 Kdm4c Sprtn Spice1 Prr13 Tlk2 Selenbp2
Aldh6a1 Cnot6 Ctdp1 Qtgal Mrpl22 Fbxw9 Gm20390 Smc2 Gemin8 Ptprj Nelfcd Bag1 Grb7 Nbeal2 Plekhf1 Wwox Faf1 Snrpd3 Thumpd3 Tiparp Dhrs13 Sanbr Gstm1 Tpt1 Hnrnpdl
Galr3 Ermardl1 Tmem14a Zfp948 Ppp1r12c Rps9 Mcm3 Ntan1 Fam227a Angptl2 Gcn1 Syngr2 Alas1 Pabpc4 Ywhab Edf1 Wdr48 Obi1 Gjc1 Uros Gabarapl2 Nfx1 Rabep1 Rnf181 Myl4
Irak1bp1 Shroom2 Atrn Knstrn Rad51b Cep70 Mrps14 Me1 Zfp281 Ech1 Ywhag Tmem160 Sinhcaf Nhlrc2 Nup153 Ilrun Zbtb9 Dnlz Rab4b Ssr4 Axin2 Farp1 Ctr9 Rps26 Tcea3
Sec63 Gatad2b Synj2 Nxt1 Orc5 Abcd3 Timm23 Enpp5 Prr3 Aimp1 Ppie Zdhhc17 Prdm2 Slc13a5 Tst Scgn Casp8 Btaf1 Cenpw Bicdl1 Syn1 Maf Coasy Edaradd Utp14b
Cinp Dbf4 Bcl7c Gars1 Gm28539 Haus6 Ppme1 Cfap298 Tmem107 Pitpnm2 Fcf1 Elmod2 Tsen15 Taf1a Plpp2 Mis18a Mnmip1 Stag3 AI987944 Pign Hsd17b10 Pou2af3 Rpf1 Hebp1 Tra2b
Sdhd Uck1 Armc6 Golga4 Arl14ep Tmem242 Dnaaf6 Thap12 Nup133 Ttll7 Ralb Traf3 Cenpe Psmg1 Akirin2 Parp16 Uggt2 Pa2g4 Dcun1d5 Cmtm8 Aggf1 Ccdc9 Seh1l Mak16 Zfp174
Oard1 Col4a2 Klhl24 Rdh5 Rap1a Lrpap1 Nopchap1 Pim3 Slc16a13 Kras Naa25 Frmd6 Trak1 Sult5a1 Nsun2 Vcl Arhgef18 Arl16 Mrps6 Pom121 Pak2 Mccc1 Cdk5rap2 Cenpk Afg1l
Zbtb1 Lrp5 Pam16 Cmc1 Ppp2r5d Lpgat1 Dhx33 Slc16a2 Bbs10 Rexo5 Lims2 Spin1 Grpel2 Rorc Map3k21 Apoa1 Dmbx1 Vezt Dph5 Ralbp1 Zfp202 Snrpd2 Tmem19 Strap Mrpl51
Zbtb7a Sun3 Dsc2 Khnyn Fis1 Ces1d Oxnad1 Lrp2bp Chd7 Prr16 Ap4m1 Spata6l Zfp994 Clasp1 Snu13 Rin3 Pim2 Mrps10 Washc1 Trim23 Rpusd2 Mdm4 Cyp2r1 Ccdc107 Tpo
Lrrc40 Zfp397 Peli2 Cdk19 Gm42791 Cps1 Pon3 Nat8f5 Uck2 Dop1b Tbcc Gpr108 Mb21d2 Rev1 Dpy30 Nab1 Fuom Rpl34 Bend7 Fam135a Trip13 Rhod Fam98c Cs Chmp2a
Lrrc63 Zfp579 Mib1 Mia3 Gsta3 Lrg1 Selenos Zdhhc12 Amotl2 Abhd16a Lhx2 Gmppa Ptch2 Sar1a 4931422A03Rik Naa60 Vps26a Syf2 Slc25a16 Rere Smyd4 Morc1 Thrsp Emsy Rigi
Sugp1 Serpina6 Cnksr3 Atp8b1 Ift52 Ppp4r3b Them7 Zc3h15 Cul2 Dctn5 Epc1 Tnfsf12 Pced1a Clec4a3 Aste1 Ssr1 Rchy1 Ppp6r3 Bud31 Nfs1 Trim27 Slc6a9 Kat5 Tecpr2 Rpl28
Zng1 E2f2 Pkm Rassf1 Rbsn Abca17 Zfp384 Dyrk2 Pinx1 Xkr8 Zfp65 Nup205 Srd5a2 Ninj1 Lipt2 Ube2i Hbs1l Ints11 Adsl Mcf2l Rap2a Plekhj1 Zfp825 Nod1 Sh3bp5l
Gramd4 Man2b1 Tbc1d23 Apoc1 Gpaa1 Rpl15 Micu2 Pgd Nprl2 Stn1 Srek1ip1 Lcn2 Rce1 Rmnd5a Flcn Alg9 Atxn7 Fbxw19 Pcbp4 Rrp1b Zc2hc1c Med29 Inpp1 Trappc2l Akap1
Mocs2 Czib Fasn Cgrrf1 Zyx Rhbdd1 Map3k1 Slc66a2 Ube2e3 Ces2h Scnm1 Wars1 Abi3 Kdm5a Gclm Ankrd37 Rgs3 Zfp41 Fancf Ogfod2 Mpv17 Klhl26 Mrm1 Slc30a7 Atosa
Ubr1 Dennd4c Atad3a Gabpa Atp2a2 Magt1 Eif5b Atp6ap1 Tpst2 Gpd2 Poldip3 Gm3625 Aptx Cmc4 Prdm4 Rprd1b Eif2a Tgoln1 Zfp451 Mafg Arrdc3 Armc9 Macf1 Tmem82 Irf2
Ddt Cfap52 Wwp1 Btrc Slc37a1 Nphp4 Hnrnpab Naaa Nlrp12 Gab2 Stk16 Mpnd Nqo2 Tsen54 Rusc1 Upb1 Mrgbp Ddx49 Msl3l2 Zfp972 Rnf216 Gnai1 Cltc Zkscan2 Pde12
Osbpl10 Cul3 Prrc2c Tssk6 Crls1 Tmem175 Fabp3 Mcee Zfp960 Knop1 Spidr Podn Pals2 Usp34 Trpm2 Cr1l Lnpk Atp6v0a4 Prmt9 Rpgrip1l Gmcl1 Bri3 Atp6v1h Rpl18a Tesk2
Abhd4 Ttll8 Kars1 Rpl5 Zbtb34 Trhde Otud1 Edc4 Epm2aip1 Htra2 St18 Aaas Uhrf2 Hand2 Baat Thbs3 Prpf3 Wdr53 Dgke Sat1 Hnrnpll Banf1 Cacul1 Ank Ttc8
Glb1 Ubr5 Arfgap2 Abhd18 Nif3l1 Mcmbp Hcfc1r1 Kcnq1 Tex264 Gata3os Dnajc10 Prss51 Napb Sirt1 Ugp2 Sec14l2 A630076J17Rik Hamp Fermt2 Jmjd6 Polr2i Papss1 Asb15 Gm10801 Zfp830
Sqor Plpp3 Psme1 Zfp988 Tmem9b Arih2 Slc39a3 Jmjd8 Bik Ints12 Sec11c Mfap3 Zscan25 Bap1 Tmx3 Dnajc8 Qrich1 Setd1a Gm20449
